Gene list: PMC7667664 F1
Species: Homo sapiens
Database: Enrichr library PFOCR Pathways 2023
Study: PMC7667664
Set type: genes read from a pathway figure of a published paper
Resource: https://pfocr.wikipathways.org/

Genes (10):
ADGRB1, ELMO1, GAS6, SLC2A1, MERTK, RAC1, PBX1, ABCA1, SGK1, LRP1
